Organism: Danio rerio
Source: Alliance of Genome Resources curated wild-type expression
Aspect: zebrafish anatomy

Genes expressed here (4):
- celsr1b (cadherin EGF LAG seven-pass G-type receptor 1b): (Hatching:Long-pec, RNA in situ) PMID:35213071; (Larval:Protruding-mouth, RNA in situ) PMID:35213071
- celsr2 (cadherin, EGF LAG seven-pass G-type receptor 2): (Pharyngula:Prim-15, RNA in situ) PMID:35213071
- celsr3 (cadherin, EGF LAG seven-pass G-type receptor 3): (Pharyngula:Prim-15, RNA in situ) PMID:35213071
- igsf21b (immunoglobin superfamily, member 21b): (Hatching:Pec-fin, immunohistochemistry) PMID:25490391

Structure: supraoptic tract
CNS tract/commissure which extends between the telencephalon and diencephalon and lies along the dorsal edge of the optic stalk.
Identifier: ZFA:0001657
Synonyms: SOT
Parent terms: is a white matter; part of brain
